# adenylyltransferase activity

Organism: Homo sapiens
Source: Harmonizome dataset GO Molecular Function Annotations 2023
Set type: molecular function
Association: gene-molecular function associations from curated gene annotations
Measurement: association by literature curation

Catalysis of the transfer of an adenylyl group to an acceptor. (Gene Ontology, GO_0070566)

Genes (26):
- PAPOLB (poly(A) polymerase beta)
- FHIT (fragile histidine triad diadenosine triphosphatase)
- OAS2 (2'-5'-oligoadenylate synthetase 2)
- SELENOO (selenoprotein O)
- COASY (Coenzyme A synthase)
- MTPAP (mitochondrial poly(A) polymerase)
- PAPOLG (poly(A) polymerase gamma)
- PAPOLA (poly(A) polymerase alpha)
- KARS1 (lysyl-tRNA synthetase 1)
- TENT4B (terminal nucleotidyltransferase 4B)
- TENT4A (terminal nucleotidyltransferase 4A)
- OAS3 (2'-5'-oligoadenylate synthetase 3)
- FLAD1 (flavin adenine dinucleotide synthetase 1)
- NMNAT1 (nicotinamide nucleotide adenylyltransferase 1)
- TUT1 (terminal uridylyl transferase 1, U6 snRNA-specific)
- NMNAT2 (nicotinamide nucleotide adenylyltransferase 2)
- TENT5B (terminal nucleotidyltransferase 5B)
- OAS1 (2'-5'-oligoadenylate synthetase 1)
- ABL1 (ABL proto-oncogene 1, non-receptor tyrosine kinase)
- NMNAT3 (nicotinamide nucleotide adenylyltransferase 3)
- TENT2 (terminal nucleotidyltransferase 2)
- OASL (2'-5'-oligoadenylate synthetase like)
- TENT5C (terminal nucleotidyltransferase 5C)
- TENT5D (terminal nucleotidyltransferase 5D)
- TENT5A (terminal nucleotidyltransferase 5A)
- FICD (FIC domain protein adenylyltransferase)

Link: http://amigo.geneontology.org/amigo/term/GO:0070566
